Organism: Homo sapiens
Source: DisGeNET, all sources
Class: Congenital Abnormality

Score 0.3 or more (4):
- COL4A1 (collagen type IV alpha 1 chain)
- SIX3 (SIX homeobox 3)
- EMX2 (empty spiracles homeobox 2)
- SHH (sonic hedgehog signaling molecule)

Score 0.1 to 0.3 (4):
WNT1 EPG5 WDR62 TUBB2B

Score below 0.1, mostly text-mined (2):
- COL4A2 (collagen type IV alpha 2 chain)
- SOX2 (SRY-box transcription factor 2)

Disease: Schizencephaly
UMLS: C0266484
